# PI16+ fibroblast cell of bladder, urinary bladder

Organism: Homo sapiens
Source: Human Reference Atlas ASCT+B tables
Organ: urinary bladder

Gene markers (3):
MFAP5, DCN, PI16

Located in: lamina propria of urinary bladder
